Organism: Sus scrofa
Source: Gene Ontology annotations
Aspect: biological process
Evidence codes: IEA electronic annotation; IGI genetic interaction

Genes annotated directly (2):
- CDH11 (cadherin 11): involved in, IGI with UniProtKB:P61586 (occurs in aortic valve leaflet) PMID:26188246
- RHOA (ras homolog family member A): involved in, IEA

GO term: aortic valve formation
The developmental process pertaining to the initial formation of the aortic valve from unspecified parts. This process begins with the specific processes that contribute to the appearance of the discrete structure and ends when the structural rudiment is recognizable.
Identifier: GO:0003189
Parent terms: is a heart valve formation; part of aortic valve morphogenesis
